# spermine oxidase activity

Organism: Homo sapiens
Source: Gene Ontology annotations
Aspect: molecular function
Evidence codes: EXP inferred from experiment; IDA direct assay; IEA electronic annotation; TAS traceable author statement

Catalysis of the reaction: H2O + O2 + spermine = 3-aminopropanal + H2O2 + spermidine. Weak activity with N(1)-acetylspermine. The Arabidopsis thaliana enzyme converts norspermine to norspermidine.

Genes annotated directly (1):
- SMOX (spermine oxidase): enables, EXP PMID:11454677; EXP PMID:12141946; EXP PMID:12398765; IDA PMID:12477380; 3 more

Identifier: GO:0052901
Parent terms: is a polyamine oxidase activity
